PDE6D
Homo sapiens, miEAA, miRTarBase mature

microRNAs (16):
- hsa-miR-769-5p
- hsa-miR-8083
- hsa-miR-3672
- hsa-miR-4728-3p
- hsa-miR-6864-3p
- hsa-miR-675-3p
- hsa-miR-5196-5p
- hsa-miR-4747-5p
- hsa-miR-4786-5p
- hsa-miR-4731-5p
- hsa-miR-4533
- hsa-miR-196a-5p
- hsa-miR-204-3p
- hsa-miR-218-5p
- hsa-miR-5589-5p
- hsa-miR-4646-5p
